Organism: Homo sapiens
Source: DSigDB
Evidence: text mining of abstracts

Genes named with it (8):
- TP53 (tumor protein p53): PMID 21855649, 23119062, 21708134, 21444690, 21212274, 21212274
- KALRN (kalirin RhoGEF kinase): PMID 22505579, 21558560, 22293751, 21570414, 21112959, 24556218
- GP1BB (glycoprotein Ib platelet subunit beta): PMID 23352139, 22675465, 23586618, 22576367, 22576367, 24556218
- TAF8 (TATA-box binding protein associated factor 8): PMID 20165896, 20200193, 19735659, 21917855, 19815620, 23221037
- H2AX (H2A.X variant histone): PMID 21745822, 21755443, 21444690, 21525980, 21112959, 23863462
- HFM1 (helicase for meiosis 1): PMID 23352139, 23047005, 22675465, 23586618, 22576367, 23601052
- CHEK1 (checkpoint kinase 1): PMID 22448250, 21558560, 23365423, 20413351, 21907702, 23468519
- PCNA (proliferating cell nuclear antigen): PMID 21862705, 20413351, 23063694, 20398392, 20307580

Compound: aphidicolin
